Organism: Homo sapiens
Source: miEAA, GO Annotations indirect mature

microRNAs (124):
hsa-let-7a-5p, hsa-let-7e-5p, hsa-miR-100-5p, hsa-miR-10a-3p, hsa-miR-1226-3p, hsa-miR-124-5p, hsa-miR-1251-3p, hsa-miR-1262, hsa-miR-1277-5p, hsa-miR-1296-5p, hsa-miR-1303, hsa-miR-146a-5p, hsa-miR-146b-5p, hsa-miR-155-5p, hsa-miR-16-5p, hsa-miR-1827, hsa-miR-186-5p, hsa-miR-190a-3p, hsa-miR-192-5p, hsa-miR-193a-5p, hsa-miR-197-3p, hsa-miR-19b-3p, hsa-miR-215-5p, hsa-miR-217-5p, hsa-miR-219b-3p,
hsa-miR-23b-3p, hsa-miR-24-3p, hsa-miR-26b-5p, hsa-miR-27a-3p, hsa-miR-27b-3p, hsa-miR-302f, hsa-miR-30a-5p, hsa-miR-31-3p, hsa-miR-3122, hsa-miR-3123, hsa-miR-3133, hsa-miR-320a-3p, hsa-miR-34a-5p, hsa-miR-3613-3p, hsa-miR-3672, hsa-miR-3674, hsa-miR-3675-3p, hsa-miR-371a-5p, hsa-miR-371b-5p, hsa-miR-372-5p, hsa-miR-373-5p, hsa-miR-3913-5p, hsa-miR-3919, hsa-miR-3929, hsa-miR-4284,
hsa-miR-431-5p, hsa-miR-4423-5p, hsa-miR-4478, hsa-miR-450a-1-3p, hsa-miR-4635, hsa-miR-4649-3p, hsa-miR-4659a-3p, hsa-miR-4659b-3p, hsa-miR-4684-5p, hsa-miR-4701-3p, hsa-miR-4722-5p, hsa-miR-4732-5p, hsa-miR-4733-5p, hsa-miR-4747-5p, hsa-miR-4768-3p, hsa-miR-4781-3p, hsa-miR-4797-5p, hsa-miR-483-5p, hsa-miR-485-5p, hsa-miR-495-3p, hsa-miR-5008-5p, hsa-miR-5011-5p, hsa-miR-513a-5p, hsa-miR-5196-5p, hsa-miR-532-5p,
hsa-miR-542-3p, hsa-miR-548at-5p, hsa-miR-548c-3p, hsa-miR-5579-5p, hsa-miR-5580-3p, hsa-miR-5586-3p, hsa-miR-5688, hsa-miR-5692a, hsa-miR-570-3p, hsa-miR-6076, hsa-miR-6089, hsa-miR-615-3p, hsa-miR-616-5p, hsa-miR-634, hsa-miR-6501-5p, hsa-miR-6512-3p, hsa-miR-6513-5p, hsa-miR-655-5p, hsa-miR-661, hsa-miR-665, hsa-miR-6720-5p, hsa-miR-6736-5p, hsa-miR-6742-3p, hsa-miR-6746-5p, hsa-miR-6771-3p,
hsa-miR-6771-5p, hsa-miR-6776-5p, hsa-miR-6797-3p, hsa-miR-6807-3p, hsa-miR-6808-5p, hsa-miR-6832-5p, hsa-miR-6849-3p, hsa-miR-6864-3p, hsa-miR-6866-5p, hsa-miR-6875-3p, hsa-miR-6884-5p, hsa-miR-6893-5p, hsa-miR-7-1-3p, hsa-miR-7-2-3p, hsa-miR-7112-5p, hsa-miR-7153-5p, hsa-miR-7160-5p, hsa-miR-744-3p, hsa-miR-759, hsa-miR-766-3p, hsa-miR-873-3p, hsa-miR-877-5p, hsa-miR-887-5p, hsa-miR-940

microRNA set: positive regulation of mRNA 3'-end processing (GO:0031442)
